Organism: Homo sapiens
Source: Harmonizome dataset COSMIC Cell Line Gene Mutation Profiles
Set type: cell line
Association: gene-cell line associations by mutation of gene in cell line
Measurement: gene mutation by data aggregation

Genes (232):
RB1, HEPH, PCDHB12, HLX, UMODL1, ANKRD35, GNAS, ITLN1, DNAJC16, GCM2, ATP10B, TNPO1, ZNF804B, OR10AG1, SRGAP3, PTGDR, KDM5B, KRTAP4-6, ZFYVE28, CACNA1A, CDHR2, PSMD7, RET, FAM135B, LPIN2,
GLI1, HTR3E, MUC16, MAP1B, ZDBF2, ARHGAP6, CMYA5, ZNF12, GABRG3, ABCA13, TTI1, TP53, ERBB4, GABRA5, TNR, IQCF2, SIGLEC10, MYCT1, ERBB2, ADCY10, PIGZ, SHC1, RALYL, PLCH2, DPRX,
NFE2L3, ZFYVE26, OSBPL9, DSCAM, GABBR1, SIGLEC12, MYORG, SALL1, SNRPN, PRLR, MMP16, IFT172, GLT8D2, MROH2A, BRCA1, CREBBP, CCNF, PCDH18, SPATA31D1, ARFIP2, ABCG8, NECAP1, ANKRD26, SH3TC2, BNC1,
BMS1, USP4, PCDH19, ASPN, BAIAP2, IREB2, AHNAK, PIGS, NUDCD3, TPR, NOS3, SERPINA1, FNIP1, CEP164, PLXNA1, MYBPC2, CLIC1, CREB3, PTPRD, THNSL1, MBD1, PIGR, ZNF454, SLC38A2, PLCXD3,
KDM6A, MEF2A, USH1C, TMX2, PLA2G4F, ZNF571, CNTN4, FREM2, ATOH1, SYNE2, NKX3-2, PPP1R2, LIX1L, XRN1, RYR1, AK9, C2CD3, ACSS1, DNAH9, C3AR1, PHF20L1, FAM117B, ZFHX4, SRA1, HDAC5,
MYEOV, GOLGA4, RAPH1, KMT2C, CD1D, PSD, MACO1, APLP2, RAD9B, ZNF432, DHX32, APC, FZD1, SPATA31D4, RPF2, ADAM32, EMILIN3, EPC1, SPAG6, ZNF580, USH2A, SERPINI2, DACT3, INPP5B, BCR,
TRMT13, CSMD3, MPP3, MED12, NR1D2, MINPP1, PCDHB3, INO80, PIK3CA, BIN1, MAP3K19, LRRC4C, NR2F1, FGFR3, SARM1, ANGPTL6, PPP1CA, PELO, GAGE2D, DRP2, LRRK2, PTPN13, ABCA8, GKN1, SLC1A2,
PDZD7, ADGRA3, ADAMTS9, FMO1, DPP3, KRTAP9-1, PDPR, MUC4, IRF7, SMTNL1, CHRM3, SULT1A1, KCNU1, LMBR1, TMTC1, MAMDC2, MYO1B, EIF4B, ADGRB3, SRSF7, POLQ, NCAPH, PRRC2C, FLT1, MAN1C1,
CELSR1, AFTPH, NBEAL1, CHAF1A, TAPT1, CLEC6A, SIRT3, TRPM4, TCEA1, CIT, PSMD14, ICE1, CHRM4, PPP2R1A, A2M, ZNF704, KIF17, SLC9B1, MNT, ZNF615, ADAMTS20, NAALAD2, NFATC3, HLA-A, POM121,
ISY1, MYCBPAP, PI4K2B, ZNF175, INCA1, TTN, SPTBN1

Set: J82
